Human herpesvirus 4 strain GD1: curated Gene Ontology annotations
Source: UniProt-GOA
Evidence codes: IPI physical interaction; ISS sequence or structural similarity

identical protein binding (molecular function, GO:0042802)
- LF2 (Protein LF2): enables, IPI with UniProtKB:Q3KSP5 PMID:17446270
- BMLF1 (mRNA export factor ICP27 homolog): enables, IPI with UniProtKB:Q3KSU1 PMID:17446270
- BARF1 (Secreted protein BARF1): enables, IPI with UniProtKB:P0CW72 PMID:17446270
- EBNA1 (Epstein-Barr nuclear antigen 1): enables, IPI with UniProtKB:Q3KSS4 PMID:17446270

protein binding (molecular function, GO:0005515)
- LF2: enables, IPI with UniProtKB:P03209 PMID:17446270
- BTRF1 (Uncharacterized protein BTRF1): enables, IPI with UniProtKB:P0C6Z5 PMID:17446270
- BARF1: enables, IPI with UniProtKB:P09603 PMID:22826234
- RIR2 (Ribonucleoside-diphosphate reductase small subunit): enables, IPI with UniProtKB:Q66542 PMID:17446270
- gL (Envelope glycoprotein L): enables, IPI with UniProtKB:A8CSJ8 PMID:17446270
- BGLF2 (Cytoplasmic envelopment protein 2): enables, IPI with UniProtKB:Q3KSR6 PMID:19730696
- BZLF2 (Glycoprotein 42): enables, IPI with UniProtKB:P0C734 PMID:17446270
- TK (Thymidine kinase): enables, IPI with UniProtKB:P0C731 PMID:17446270
- BGLF4 (Serine/threonine-protein kinase BGLF4): enables, IPI with UniProtKB:Q3KSQ2 PMID:17446270
- BLRF2 (Tegument protein BLRF2): enables, IPI with UniProtKB:Q66542 PMID:17446270
- BBRF1 (Portal protein): enables, IPI with UniProtKB:P0CK49 PMID:17446270

host cell Golgi apparatus (cellular component, GO:0044177)
- BSRF1 (Tegument protein UL51 homolog): located in, ISS

host cell cytoplasm (cellular component, GO:0030430)
- BMLF1: located in, ISS
- BSRF1: located in, ISS
- BLRF2: located in, ISS

host cell endosome (cellular component, GO:0044174)
- BRRF2 (Tegument protein BRRF2): located in, ISS PMID:28197146

host cell membrane (cellular component, GO:0033644)
- BHRF1 (Apoptosis regulator BHRF1): located in, ISS

host cell mitochondrion (cellular component, GO:0033650)
- BHRF1: located in, ISS

host cell nuclear matrix (cellular component, GO:0044204)
- EBNA3 (Epstein-Barr nuclear antigen 3): located in, ISS
- EBNA6 (Epstein-Barr nuclear antigen 6): located in, ISS

host cell nucleus (cellular component, GO:0042025)
- BRLF1 (Replication and transcription activator): located in, ISS
- BMLF1: located in, ISS
- BNRF1 (Major tegument protein): located in, ISS
- BZLF1 (Lytic switch protein BZLF1): located in, ISS
- EBNA6: located in, ISS
- BVRF2/BdRF1 (Capsid scaffolding protein): located in, ISS
- BKRF4 (Tegument protein BKRF4): located in, ISS
- BGLF4: located in, ISS
- EBNA1: located in, ISS

viral tegument (cellular component, GO:0019033)
- BRLF1: located in, ISS
- BNRF1: located in, ISS
- BRRF2: located in, ISS PMID:41073405
- BKRF4: located in, ISS
- DBP (Major DNA-binding protein): located in, ISS
- BGLF4: located in, ISS
- BLRF2: located in, ISS

symbiont-mediated suppression of host cGAS-STING signal transduction (biological process, GO:0141074)
- BRRF2: involved in, ISS PMID:41073405
